prostate cancer
Xenopus tropicalis, Alliance of Genome Resources disease annotations

A male reproductive organ cancer that is located in the prostate.

Identifier: DOID:10283
Synonyms: cancer of prostate; cancer of the prostate; malignant tumor of prostate; malignant tumor of the prostate; prostate cancers; prostatic cancer
Parent terms: is a male reproductive organ cancer; is a Prostatic Neoplasms
Child terms with annotated genes: prostate carcinoma (139)
Evidence codes: IEA electronic annotation

Associated genes (355):
- accsl2 (hatching enzyme/asticin-like metalloendopeptidase family member gene 2): implicated via orthology, IEA based on Semp1 (Dme)
- acp3: marker via orthology, IEA based on ACP3 (Hsa) | implicated via orthology, IEA based on Acp3 (Mmu); IEA based on ACP3 (Hsa)
- acsl3: implicated via orthology, IEA based on ACSL3 (Hsa) | marker via orthology, IEA based on ACSL3 (Hsa)
- adsl: marker via orthology, IEA based on ADSL (Hsa)
- agap2: implicated via orthology, IEA based on AGAP2 (Hsa)
- akr1c2: marker via orthology, IEA based on AKR1C3 (Hsa)
- akr1c3: marker via orthology, IEA based on AKR1C3 (Hsa)
- akr1c4: marker via orthology, IEA based on AKR1C3 (Hsa)
- akt1: implicated via orthology, IEA based on AKT1 (Hsa)
- akt2: implicated via orthology, IEA based on AKT2 (Hsa)
- alb: marker via orthology, IEA based on AFP (Hsa)
- amd1: marker via orthology, IEA based on AMD1 (Hsa)
- anxa7: marker via orthology, IEA based on ANXA7 (Hsa)
- apc: implicated via orthology, IEA based on Apc (Mmu); IEA based on APC (Hsa)
- ar: marker via orthology, IEA based on AR (Hsa) | implicated via orthology, IEA based on AR (Hsa), Ar (Rno)
- arc3: implicated via orthology, IEA based on CD55 (Hsa)
- astl2a: implicated via orthology, IEA based on Semp1 (Dme)
- astl2b: implicated via orthology, IEA based on Semp1 (Dme)
- astl2c: implicated via orthology, IEA based on Semp1 (Dme)
- astl2d: implicated via orthology, IEA based on Semp1 (Dme)
- astl2d.2: implicated via orthology, IEA based on Semp1 (Dme)
- astl2d.3: implicated via orthology, IEA based on Semp1 (Dme)
- astl2d.4: implicated via orthology, IEA based on Semp1 (Dme)
- astl2d.5: implicated via orthology, IEA based on Semp1 (Dme)
- astl2f: implicated via orthology, IEA based on Semp1 (Dme)
- astl2g: implicated via orthology, IEA based on Semp1 (Dme)
- astl3a.3: implicated via orthology, IEA based on Semp1 (Dme)
- astl3b.2: implicated via orthology, IEA based on Semp1 (Dme)
- astl3b.4: implicated via orthology, IEA based on Semp1 (Dme)
- astl3c: implicated via orthology, IEA based on Semp1 (Dme)
- atad2: implicated via orthology, IEA based on YTA7 (Sce)
- atad2b: implicated via orthology, IEA based on YTA7 (Sce)
- atf3: marker via orthology, IEA based on ATF3 (Hsa)
- bag1: implicated via orthology, IEA based on BAG1 (Hsa)
- bax: marker via orthology, IEA based on BAX (Hsa)
- bcl2: marker via orthology, IEA based on BCL2 (Hsa) | implicated via orthology, IEA based on BCL2 (Hsa)
- bglap: implicated via orthology, IEA based on BGLAP (Hsa)
- birc5: implicated via orthology, IEA based on BIRC5 (Hsa) | marker via orthology, IEA based on BIRC5 (Hsa)
- bmp2: implicated via orthology, IEA based on BMP2 (Hsa) | marker via orthology, IEA based on BMP2 (Hsa)
- bmp6: marker via orthology, IEA based on BMP6 (Hsa)
- bmp7: marker via orthology, IEA based on BMP7 (Hsa) | implicated via orthology, IEA based on BMP7 (Hsa)
- brca1: implicated via orthology, IEA based on BRCA1 (Hsa)
- brca2: implicated via orthology, IEA based on BRCA2 (Hsa) | marker via orthology, IEA based on Brca2 (Rno)
- cadm1: implicated via orthology, IEA based on CADM1 (Hsa)
- camk2n1: marker via orthology, IEA based on CAMK2N1 (Hsa)
- camk2n2 (calcium/calmodulin-dependent protein kinase II inhibitor 2): marker via orthology, IEA based on CAMK2N1 (Hsa)
- casp1: marker via orthology, IEA based on CASP1 (Hsa)
- casp3.2: marker via orthology, IEA based on CASP3 (Hsa)
- cav1: implicated via orthology, IEA based on CAV1 (Hsa)
- cbx1: marker via orthology, IEA based on CBX1 (Hsa)
- cbx3: marker via orthology, IEA based on CBX3 (Hsa)
- cbx5: marker via orthology, IEA based on CBX5 (Hsa)
- ccna1: implicated via orthology, IEA based on CCNA1 (Hsa)
- ccnb1: implicated via orthology, IEA based on CCNB1 (Hsa)
- ccnb1.2: implicated via orthology, IEA based on CCNB1 (Hsa)
- ccnd1: implicated via orthology, IEA based on Ccnd1 (Rno), CycD (Dme)
- ccnd2: implicated via orthology, IEA based on CCND2 (Hsa), CycD (Dme); IEA based on CCND2 (Hsa)
- ccndx: implicated via orthology, IEA based on CycD (Dme)
- ccne1: implicated via orthology, IEA based on CycE (Dme)
- ccne2: implicated via orthology, IEA based on CycE (Dme)
- cd44: implicated via orthology, IEA based on CD44 (Hsa)
- cd82: marker via orthology, IEA based on CD82 (Hsa)
- cdc25a: implicated via orthology, IEA based on CDC25A (Hsa)
- cdc25b: marker via orthology, IEA based on CDC25B (Hsa)
- cdc25c: implicated via orthology, IEA based on CDC25C (Hsa)
- cdh1: marker via orthology, IEA based on CDH1 (Hsa) | implicated via orthology, IEA based on CDH1 (Hsa)
- cdh13: implicated via orthology, IEA based on CDH13 (Hsa)
- cdh3: marker via orthology, IEA based on CDH1 (Hsa) | implicated via orthology, IEA based on CDH1 (Hsa)
- cdk13 (cyclin-dependent kinase 13): marker via orthology, IEA based on CDK13 (Hsa)
- cdk2: implicated via orthology, IEA based on CDK2 (Hsa)
- cdk4: implicated via orthology, IEA based on CDK4 (Hsa), Cdk4 (Dme)
- cdk6: implicated via orthology, IEA based on Cdk4 (Dme)
- cdkn1a: marker via orthology, IEA based on CDKN1A (Hsa)
- cdkn2b: marker via orthology, IEA based on CDKN2A (Hsa), CDKN2B (Hsa) | implicated via orthology, IEA based on CDKN2A (Hsa)
- chaf1b: marker via orthology, IEA based on CHAF1B (Hsa)
- chd1: implicated via orthology, IEA based on CHD1 (Hsa), CHD1 (Sce)
- chd2 (chromodomain helicase DNA binding protein 2): implicated via orthology, IEA based on CHD1 (Sce)
- chek2: implicated via orthology, IEA based on CHEK2 (Hsa)
- chga: implicated via orthology, IEA based on CHGA (Hsa)
- chuk: implicated via orthology, IEA based on CHUK (Hsa)
- cnpy1: implicated via orthology, IEA based on sel (Dme)
- cnpy2: implicated via orthology, IEA based on sel (Dme)
- comt: implicated via orthology, IEA based on COMT (Hsa)
- comt.2: implicated via orthology, IEA based on COMT (Hsa)
- ctnna1: marker via orthology, IEA based on CTNNA1 (Hsa)
- ctnnb1: marker via orthology, IEA based on CTNNB1 (Hsa) | implicated via orthology, IEA based on Ctnnb1 (Mmu)
- cxcl12: marker via orthology, IEA based on CXCL12 (Hsa)
- cxcr4: implicated via orthology, IEA based on CXCR4 (Hsa)
- cyp17a1: implicated via orthology, IEA based on CYP17A1 (Hsa)
- cyp1a1: implicated via orthology, IEA based on CYP1A1 (Hsa)
- cyp3a4: implicated via orthology, IEA based on CYP3A4 (Hsa)
- cyp51a1: implicated via orthology, IEA based on ERG11 (Sce)
- dab2ip: implicated via orthology, IEA based on DAB2IP (Hsa)
- daxx: marker via orthology, IEA based on DAXX (Hsa)
- dnmt1: marker via orthology, IEA based on DNMT1 (Hsa)
- dusp1 (dual specificity phosphatase 1): marker via orthology, IEA based on DUSP1 (Hsa)
- e2f1: implicated via orthology, IEA based on E2f1 (Dme)
- e2f3 (E2F transcription factor 3): marker via orthology, IEA based on E2F3 (Hsa) | implicated via orthology, IEA based on E2f1 (Dme)
- e2f5: marker via orthology, IEA based on E2F5 (Hsa)
- e2f6: implicated via orthology, IEA based on E2f1 (Dme)
- eaf2: marker via orthology, IEA based on EAF2 (Hsa)
- eef2: marker via orthology, IEA based on EEF2 (Hsa)
- eef2.2: marker via orthology, IEA based on EEF2 (Hsa)
- egfr: implicated via orthology, IEA based on EGFR (Hsa)
- ehbp1: implicated via orthology, IEA based on EHBP1 (Hsa)
- eif3h: implicated via orthology, IEA based on EIF3H (Hsa) | marker via orthology, IEA based on EIF3H (Hsa)
- elac2: implicated via orthology, IEA based on ELAC2 (Hsa), elac-2 (Cel)
- eng: marker via orthology, IEA based on ENG (Hsa)
- ep300: marker via orthology, IEA based on EP300 (Hsa)
- ephb1: implicated via orthology, IEA based on EPHB1 (Hsa)
- erbb2: implicated via orthology, IEA based on ERBB2 (Hsa)
- erbb3: marker via orthology, IEA based on ERBB3 (Hsa)
- erbb4: marker via orthology, IEA based on ERBB4 (Hsa)
- ercc2: implicated via orthology, IEA based on ERCC2 (Hsa)
- erg: implicated via orthology, IEA based on ERG (Hsa)
- esr1: marker via orthology, IEA based on ESR1 (Hsa) | implicated via orthology, IEA based on ESR1 (Hsa)
- esr2: implicated via orthology, IEA based on ESR2 (Hsa)
- ezh2: marker via orthology, IEA based on EZH2 (Hsa)
- fabp4: marker via orthology, IEA based on FABP5 (Hsa)
- fabp5: marker via orthology, IEA based on FABP5 (Hsa)
- fas: marker via orthology, IEA based on FAS (Hsa) | implicated via orthology, IEA based on FAS (Hsa)
- fgd1 (FYVE, RhoGEF and PH domain containing 1): marker via orthology, IEA based on FGD1 (Hsa)
- fgf7: marker via orthology, IEA based on FGF7 (Hsa)
- fgfr1: marker via orthology, IEA based on FGFR1 (Hsa)
- fgfr2: marker via orthology, IEA based on FGFR2 (Hsa) | implicated via orthology, IEA based on FGFR2 (Hsa), Fgfr2 (Rno)
- fgfr4: implicated via orthology, IEA based on FGFR4 (Hsa)
- fhit: implicated via orthology, IEA based on FHIT (Hsa)
- flt3: implicated via orthology, IEA based on FLT3 (Hsa)
- foxo1: marker via orthology, IEA based on FOXO1 (Hsa)
- foxo3: marker via orthology, IEA based on FOXO3 (Hsa)
- golm1: marker via orthology, IEA based on GOLM1 (Hsa)
- grb2: implicated via orthology, IEA based on GRB2 (Hsa)
- grp: marker via orthology, IEA based on GRP (Hsa)
- gstm1: implicated via orthology, IEA based on GSTM1 (Hsa)
- gstt1: implicated via orthology, IEA based on GSTT1 (Hsa)
- hdlbp: implicated via orthology, IEA based on Dp1 (Dme)
- hif1a: implicated via orthology, IEA based on HIF1A (Hsa)
- hnrnpk: marker via orthology, IEA based on HNRNPK (Hsa)
- hras (HRas proto-oncogene, GTPase): implicated via orthology, IEA based on Ras85D (Dme), let-60 (Cel)
- htra2: marker via orthology, IEA based on HTRA2 (Hsa)
- igf1r: marker via orthology, IEA based on IGF1R (Hsa)
- ikbkb: implicated via orthology, IEA based on IKBKB (Hsa)
- il16: implicated via orthology, IEA based on IL16 (Hsa)
- ilk: marker via orthology, IEA based on ILK (Hsa)
- inha: marker via orthology, IEA based on INHA (Hsa)
- ins: marker via orthology, IEA based on INS (Hsa)
- jak1: implicated via orthology, IEA based on JAK1 (Hsa)
- jup: marker via orthology, IEA based on JUP (Hsa) | implicated via orthology, IEA based on JUP (Hsa)
- kdm3a: marker via orthology, IEA based on KDM3A (Hsa)
- kdm4a: marker via orthology, IEA based on KDM4A (Hsa)
- kdm4b: marker via orthology, IEA based on KDM4B (Hsa)
- kdm4c: marker via orthology, IEA based on KDM4C (Hsa)
- kdm5a: marker via orthology, IEA based on KDM5A (Hsa)
- kdm5b (lysine demethylase 5B): marker via orthology, IEA based on KDM5B (Hsa)
- kdm6a: marker via orthology, IEA based on KDM6A (Hsa)
- kif11: implicated via orthology, IEA based on CIN8 (Sce)
- kif5a (kinesin family member 5A): implicated via orthology, IEA based on KIF5A (Hsa)
- klf6: implicated via orthology, IEA based on KLF6 (Hsa)
- kmt2a: marker via orthology, IEA based on KMT2A (Hsa)
- kmt2b: marker via orthology, IEA based on KMT2B (Hsa)
- kmt2c: marker via orthology, IEA based on KMT2C (Hsa)
- kmt2d: marker via orthology, IEA based on KMT2D (Hsa)
- kmt2e: marker via orthology, IEA based on KMT2E (Hsa)
- kras: implicated via orthology, IEA based on Kras (Mmu), Ras85D (Dme), let-60 (Cel)
- krasl: implicated via orthology, IEA based on Ras85D (Dme), let-60 (Cel)
- lef1: marker via orthology, IEA based on LEF1 (Hsa)
- lig4: implicated via orthology, IEA based on LIG4 (Hsa)
- LOC100135405: implicated via orthology, IEA based on COMT (Hsa)
- LOC100485160: implicated via orthology, IEA based on shg (Dme)
- LOC100485189: marker via orthology, IEA based on KLK13 (Hsa), KLK6 (Hsa)
- LOC100485347: marker via orthology, IEA based on KLK13 (Hsa), KLK6 (Hsa)
- LOC100485927: implicated via orthology, IEA based on TLR2 (Hsa)
- LOC100486017 (pancreatic triacylglycerol lipase): marker via orthology, IEA based on PNLIPRP1 (Hsa)
- LOC100486161 (pancreatic triacylglycerol lipase): marker via orthology, IEA based on PNLIPRP1 (Hsa)
- LOC100487533 (trypsin): marker via orthology, IEA based on KLK13 (Hsa), KLK6 (Hsa)
- LOC100488711: implicated via orthology, IEA based on Semp1 (Dme)
- LOC100490385 (glutathione S-transferase P 1): implicated via orthology, IEA based on GSTP1 (Hsa)
- LOC100490728 (major histocompatibility complex class I-related gene protein-like): marker via orthology, IEA based on AZGP1 (Hsa)
- LOC100493382: implicated via orthology, IEA based on CadN (Dme)
- LOC100494522: marker via orthology, IEA based on AKR1C3 (Hsa)
- LOC100494743: implicated via orthology, IEA based on ICAM1 (Hsa)
- LOC100494903: implicated via orthology, IEA based on ICAM1 (Hsa)
- LOC100494927: marker via orthology, IEA based on SPINK1 (Hsa)
- LOC100494953: implicated via orthology, IEA based on CadN (Dme)
- LOC100496615: implicated via orthology, IEA based on ANG (Hsa)
- LOC100496745: implicated via orthology, IEA based on Semp1 (Dme)
- LOC100498051: implicated via orthology, IEA based on SULT2A1 (Hsa)
- LOC101730710: implicated via orthology, IEA based on GSTP1 (Hsa)
- LOC101731804 (collagenase 3-like): marker via orthology, IEA based on Mmp7 (Rno)
- LOC101733893: marker via orthology, IEA based on AKR1C3 (Hsa)
- LOC105946018: implicated via orthology, IEA based on Semp1 (Dme)
- LOC116406435: marker via orthology, IEA based on AKR1C3 (Hsa)
- LOC116408605: marker via orthology, IEA based on Mmp7 (Rno)
- LOC116408897: marker via orthology, IEA based on Mmp7 (Rno)
- LOC116408899: marker via orthology, IEA based on Mmp7 (Rno)
- LOC116409681 (aldo-keto reductase family 1 member C15-like): marker via orthology, IEA based on AKR1C3 (Hsa)
- LOC116410254 (embryonic protein UVS.2-like): implicated via orthology, IEA based on Semp1 (Dme)
- LOC734139: marker via orthology, IEA based on AKR1C3 (Hsa)
- mad1l1: implicated via orthology, IEA based on MAD1L1 (Hsa)
- magt1: implicated via orthology, IEA based on Ostγ (Dme)
- map2k5: marker via orthology, IEA based on MAP2K5 (Hsa)
- map3k7: implicated via orthology, IEA based on MAP3K7 (Hsa)
- mapk7: marker via orthology, IEA based on MAPK7 (Hsa)
- mhc1-uaa: marker via orthology, IEA based on AZGP1 (Hsa)
- mhc1-uba1.2: marker via orthology, IEA based on AZGP1 (Hsa)
- mhc1-uba12: marker via orthology, IEA based on AZGP1 (Hsa)
- mhc1-uba13: marker via orthology, IEA based on AZGP1 (Hsa)
- mhc1-uba13.3: marker via orthology, IEA based on AZGP1 (Hsa)
- mhc1-uba13.4: marker via orthology, IEA based on AZGP1 (Hsa)
- mhc1-uba16: marker via orthology, IEA based on AZGP1 (Hsa)
- mhc1-uba16.2: marker via orthology, IEA based on AZGP1 (Hsa)
- mhc1-uba16.3: marker via orthology, IEA based on AZGP1 (Hsa)
- mhc1-uba2.2: marker via orthology, IEA based on AZGP1 (Hsa)
- mhc1-uba4: marker via orthology, IEA based on AZGP1 (Hsa)
- mhc1-uba5: marker via orthology, IEA based on AZGP1 (Hsa)
- mhc1-uba6 (major histocompatibility complex, class 1, UB alpha chain, subfamily 6, member 1): marker via orthology, IEA based on AZGP1 (Hsa)
- mhc1-uba7.6: marker via orthology, IEA based on AZGP1 (Hsa)
- mhc1-uca: marker via orthology, IEA based on AZGP1 (Hsa)
- mhc1-uda: marker via orthology, IEA based on AZGP1 (Hsa)
- mhc2-dab: implicated via orthology, IEA based on HLA-DRB1 (Hsa)
- mmp13l: marker via orthology, IEA based on MMP13 (Hsa)
- mmp15: marker via orthology, IEA based on MMP15 (Hsa)
- mmp2: marker via orthology, IEA based on MMP2 (Hsa)
- mmp7: marker via orthology, IEA based on Mmp7 (Rno)
- mrgbp: implicated via orthology, IEA based on MrgBP (Dme)
- msh2: marker via orthology, IEA based on MSH2 (Hsa)
- msmb: implicated via orthology, IEA based on Msmb (Mmu)
- msmb.3: implicated via orthology, IEA based on Msmb (Mmu)
- msmb.4: implicated via orthology, IEA based on Msmb (Mmu)
- msmb.6 (microseminoprotein beta, gene 6): implicated via orthology, IEA based on Msmb (Mmu)
- msr1: implicated via orthology, IEA based on MSR1 (Hsa)
- mtor: implicated via orthology, IEA based on MTOR (Hsa)
- muc1: marker via orthology, IEA based on MUC1 (Hsa)
- mx1 (MX dynamin-like GTPase 1): implicated via orthology, IEA based on MX1 (Hsa)
- mxi1: implicated via orthology, IEA based on MXI1 (Hsa)
- myc: implicated via orthology, IEA based on MYC (Hsa) | marker via orthology, IEA based on MYC (Hsa)
- mycbp2: marker via orthology, IEA based on MYCBP2 (Hsa)
- myo6: marker via orthology, IEA based on MYO6 (Hsa)
- nbn (nibrin): implicated via orthology, IEA based on NBN (Hsa)
- ncoa1: marker via orthology, IEA based on NCOA1 (Hsa)
- ncoa2: marker via orthology, IEA based on NCOA2 (Hsa)
- ncoa3: marker via orthology, IEA based on NCOA3 (Hsa)
- nelfcd: marker via orthology, IEA based on NELFCD (Hsa)
- nfkb1: implicated via orthology, IEA based on NFKB1 (Hsa)
- nfkbia: marker via orthology, IEA based on NFKBIA (Hsa) | implicated via orthology, IEA based on NFKBIA (Hsa)
- nkain2: marker via orthology, IEA based on NKAIN2 (Hsa)
- nkx3-1: implicated via orthology, IEA based on Nkx3-1 (Mmu)
- nos3: implicated via orthology, IEA based on NOS3 (Hsa)
- nras (neuroblastoma RAS viral (v-ras) oncogene homolog): implicated via orthology, IEA based on Ras85D (Dme), let-60 (Cel) | marker via orthology, IEA based on NRAS (Hsa)
- ogg1: implicated via orthology, IEA based on OGG1 (Hsa)
- pax3: implicated via orthology, IEA based on prd (Dme)
- pax7 (paired box 7): implicated via orthology, IEA based on prd (Dme)
- pcdh1: implicated via orthology, IEA based on shg (Dme)
- pcdh11x: implicated via orthology, IEA based on shg (Dme)
- pcdh20: implicated via orthology, IEA based on shg (Dme)
- pcdh7: implicated via orthology, IEA based on shg (Dme)
- pdgfrb: implicated via orthology, IEA based on Pdgfrb (Rno)
- pdpk1: implicated via orthology, IEA based on PDPK1 (Hsa)
- pebp1: implicated via orthology, IEA based on PEBP1 (Hsa)
- pebp1.2: implicated via orthology, IEA based on PEBP1 (Hsa)
- phf8 (PHD finger protein 8): marker via orthology, IEA based on PHF8 (Hsa)
- phlpp1: marker via orthology, IEA based on PHLPP1 (Hsa)
- pik3cb: implicated via orthology, IEA based on PIK3CB (Hsa) | marker via orthology, IEA based on PIK3CB (Hsa)
- pik3r1: marker via orthology, IEA based on PIK3R1 (Hsa)
- pik3r2: marker via orthology, IEA based on PIK3R2 (Hsa)
- pmepa1: marker via orthology, IEA based on PMEPA1 (Hsa)
- pmp2: marker via orthology, IEA based on FABP5 (Hsa)
- pms2: marker via orthology, IEA based on PMS2 (Hsa)
- pnlip (pancreatic lipase): marker via orthology, IEA based on PNLIPRP1 (Hsa)
- pole: implicated via orthology, IEA based on POL2 (Sce)
- pon2: marker via orthology, IEA based on PON1 (Hsa)
- ppp2ca: marker via orthology, IEA based on PPP2CA (Hsa)
- prex1: marker via orthology, IEA based on PREX1 (Hsa)
- prpf8: implicated via orthology, IEA based on PRP8 (Sce)
- pten (phosphatase and tensin homolog): implicated via orthology, IEA based on PTEN (Hsa); IEA based on PTEN (Hsa), Pten (Mmu)
- ptgs2: implicated via orthology, IEA based on PTGS2 (Hsa)
- ptk2: marker via orthology, IEA based on PTK2 (Hsa)
- ptk2b: marker via orthology, IEA based on PTK2B (Hsa)
- raf1: marker via orthology, IEA based on RAF1 (Hsa)
- rassf1: implicated via orthology, IEA based on RASSF1 (Hsa)
- rb1: implicated via orthology, IEA based on RB1 (Hsa)
- rbl1: implicated via orthology, IEA based on Rbf (Dme)
- rbl2: implicated via orthology, IEA based on Rbf (Dme)
- rtel1 (regulator of telomere elongation helicase 1): implicated via orthology, IEA based on RTEL1 (Hsa)
- setd5: marker via orthology, IEA based on SETD5 (Hsa)
- setdb1: marker via orthology, IEA based on SETDB1 (Hsa)
- sirt1: marker via orthology, IEA based on SIRT1 (Hsa) | implicated via orthology, IEA based on SIR2 (Sce)
- skp2: marker via orthology, IEA based on SKP2 (Hsa)
- slco1b3: marker via orthology, IEA based on SLCO1B3 (Hsa)
- smad3: marker via orthology, IEA based on SMAD3 (Hsa)
- smad9: marker via orthology, IEA based on SMAD9 (Hsa)
- smarca2: marker via orthology, IEA based on SMARCA2 (Hsa)
- smarca4: implicated via orthology, IEA based on SMARCA4 (Hsa) | marker via orthology, IEA based on SMARCA4 (Hsa)
- snrpe: marker via orthology, IEA based on SNRPE (Hsa)
- sos1: marker via orthology, IEA based on SOS1 (Hsa)
- src: implicated via orthology, IEA based on SRC (Hsa)
- srd5a1: marker via orthology, IEA based on Srd5a1 (Rno); IEA based on SRD5A1 (Hsa) | implicated via orthology, IEA based on SRD5A1 (Hsa), Srd5a1 (Rno)
- srd5a2: implicated via orthology, IEA based on SRD5A2 (Hsa) | marker via orthology, IEA based on SRD5A2 (Hsa)
- srebf2: marker via orthology, IEA based on SREBF2 (Hsa) | implicated via orthology, IEA based on SREBF2 (Hsa)
- stat3: implicated via orthology, IEA based on STAT3 (Hsa)
- stat3.2: implicated via orthology, IEA based on STAT3 (Hsa)
- stat5b (signal transducer and activator of transcription 5B): marker via orthology, IEA based on STAT5A (Hsa)
- stat6 (signal transducer and activator of transcription 6): marker via orthology, IEA based on STAT6 (Hsa)
- sult1a1: implicated via orthology, IEA based on SULT1A1 (Hsa)
- tcf3: marker via orthology, IEA based on TCF3 (Hsa)
- tcf7: marker via orthology, IEA based on TCF7 (Hsa)
- tcf7l2: implicated via orthology, IEA based on TCF7L2 (Hsa)
- tert: marker via orthology, IEA based on TERT (Hsa)
- tfdp1: implicated via orthology, IEA based on Dp (Dme)
- tfdp2: implicated via orthology, IEA based on Dp (Dme)
- tff3: marker via orthology, IEA based on TFF1 (Hsa), TFF3 (Hsa); IEA based on TFF1 (Hsa)
- tff3.2: marker via orthology, IEA based on TFF3 (Hsa)
- tff3.3 (trefoil factor 3, gene 3): marker via orthology, IEA based on TFF2 (Hsa)
- tff3.5: marker via orthology, IEA based on TFF2 (Hsa)
- tff3.8 (trefoil factor 3 gene 8): marker via orthology, IEA based on TFF2 (Hsa)
- tgfb1: marker via orthology, IEA based on TGFB1 (Hsa)
- tgfbr2: implicated via orthology, IEA based on Tgfbr2 (Mmu)
- thbs1: marker via orthology, IEA based on Thbs1 (Rno)
- thrb: implicated via orthology, IEA based on THRB (Hsa)
- timp2: marker via orthology, IEA based on TIMP2 (Hsa)
- timp3: marker via orthology, IEA based on TIMP3 (Hsa)
- tle5 (TLE family member 5, transcriptional modulator): marker via orthology, IEA based on TLE5 (Hsa)
- tll2l: implicated via orthology, IEA based on Semp1 (Dme)
- tlr2 (toll like receptor 2): implicated via orthology, IEA based on TLR2 (Hsa)
- tmeff2: marker via orthology, IEA based on TMEFF2 (Hsa) | implicated via orthology, IEA based on TMEFF2 (Hsa)
- tnf: implicated via orthology, IEA based on TNF (Hsa)
- top2a: marker via orthology, IEA based on TOP2A (Hsa)
- tp53: implicated via orthology, IEA based on TP53 (Hsa)
- tp73: marker via orthology, IEA based on TP73 (Hsa)
- tsg101: implicated via orthology, IEA based on TSG101 (Hsa)
- tspyl2: implicated via orthology, IEA based on TSPY1 (Hsa)
- tubb: implicated via orthology, IEA based on TUB2 (Sce)
- tubb1: implicated via orthology, IEA based on TUB2 (Sce)
- tubb2b (tubulin beta 2B class IIb): implicated via orthology, IEA based on TUB2 (Sce)
- tubb3: implicated via orthology, IEA based on TUB2 (Sce)
- tubb4a: implicated via orthology, IEA based on TUB2 (Sce)
- tubb4b (tubulin beta 4B class IVb): implicated via orthology, IEA based on TUB2 (Sce)
- tubb6: implicated via orthology, IEA based on TUB2 (Sce)
- tusc3: implicated via orthology, IEA based on Ostγ (Dme)
- vdac1: implicated via orthology, IEA based on VDAC1 (Hsa)
- vdr: implicated via orthology, IEA based on VDR (Hsa)
- vegfa: implicated via orthology, IEA based on VEGFA (Hsa)
- vegfb: implicated via orthology, IEA based on VEGFA (Hsa)
- wfdc1 (WAP four-disulfide core domain 1): marker via orthology, IEA based on WFDC1 (Hsa)
- wif1: marker via orthology, IEA based on WIF1 (Hsa)
- wnt2: marker via orthology, IEA based on WNT2 (Hsa)
- XB22062350: implicated via orthology, IEA based on NAT1 (Hsa), NAT2 (Hsa)
- XB5802829: implicated via orthology, IEA based on ANG (Hsa)
- XB5850668: implicated via orthology, IEA based on SULT2A1 (Hsa)
- XB5895996: marker via orthology, IEA based on AKR1C3 (Hsa)
- XB5949052: implicated via orthology, IEA based on Semp1 (Dme)
- XB986081: implicated via orthology, IEA based on SULT2A1 (Hsa)
- xiap: implicated via orthology, IEA based on XIAP (Hsa) | marker via orthology, IEA based on XIAP (Hsa)
- xrcc1: implicated via orthology, IEA based on XRCC1 (Hsa)
- zfhx3: implicated via orthology, IEA based on ZFHX3 (Hsa)

Further genes annotated to more specific terms (72):
- adipoq (adiponectin, C1Q and collagen domain containing)
- adipor1 (adiponectin receptor 1)
- amacr (alpha-methylacyl-CoA racemase)
- angpt1 (angiopoietin 1)
- apex1 (APEX nuclease (multifunctional DNA repair enzyme) 1)
- areg (Amphiregulin)
- atf4 (activating transcription factor 4)
- atm (ATM serine/threonine kinase)
- aurka (aurora kinase A)
- aurkb (aurora kinase B)
- bad (BCL2 associated agonist of cell death)
- bcl2l1 (BCL2 like 1)
- bin1 (bridging integrator 1)
- blc2l14 (BCL2 like 14)
- bmp4 (bone morphogenetic protein 4)
- braf (B-Raf proto-oncogene, serine/threonine kinase)
- btg2 (BTG family member 2)
- carm1 (coactivator associated arginine methyltransferase 1)
- casp6 (caspase 6)
- cd9 (CD9 protein)
- cdkn1b (cyclin-dependent kinase inhibitor 1B (p27, Kip1))
- cga (glycoprotein hormones, alpha polypeptide)
- clu (clusterin)
- creb3l4 (cAMP responsive element binding protein 3-like 4)
- crkl (v-crk avian sarcoma virus CT10 oncogene homolog-like)
- csf1r (colony stimulating factor 1 receptor)
- cyp19a1 (cytochrome P450 family 19 subfamily A member 1)
- fgf2 (fibroblast growth factor 2)
- fgf6 (fibroblast growth factor 6)
- fgf8 (fibroblast growth factor 8)
- fzd4 (frizzled class receptor 4)
- ghrh (growth hormone releasing hormone)
- hdac1 (histone deacetylase 1)
- hdac2 (histone deacetylase 2)
- hdac3 (histone deacetylase 3)
- hmbs (hydroxymethylbilane synthase)
- igf1 (insulin like growth factor 1)
- insr (insulin receptor)
- jun (jun proto-oncogene)
- kdr (kinase insert domain receptor)
- kdrl (kinase insert domain receptor like)
- lrp1 (LDL receptor related protein 1)
- map2k1 (mitogen-activated protein kinase kinase 1)
- map2k4 (mitogen-activated protein kinase kinase 4)
- map2k6 (mitogen-activated protein kinase kinase 6)
- map2k7 (mitogen-activated protein kinase kinase 7)
- mapk1 (mitogen-activated protein kinase 1)
- met (MET proto-oncogene, receptor tyrosine kinase)
- mgp (matrix Gla protein)
- mki67 (marker of proliferation Ki-67)
- nme2 (NME/NM23 nucleoside diphosphate kinase 2)
- nuf2 (NDC80 kinetochore complex component NUF2)
- pam (peptidylglycine alpha-amidating monooxygenase)
- pdgfa (platelet derived growth factor subunit A)
- pdgfd (platelet derived growth factor D)
- pdgfra (platelet derived growth factor receptor alpha)
- phb1 (prohibitin 1)
- plk1 (polo like kinase 1)
- prkca (protein kinase C, alpha)
- prkcq (protein kinase C theta)
- prss8 (serine protease 8)
- rela (RELA proto-oncogene, NF-kB subunit)
- rxra (retinoid X receptor alpha)
- sars1 (seryl-tRNA synthetase 1)
- slc30a4 (solute carrier family 30 (zinc transporter), member 4)
- smad4 (SMAD family member 4)
- spint1 (serine peptidase inhibitor, Kunitz type 1)
- st14 (suppression of tumorigenicity 14)
- stat1 (signal transducer and activator of transcription 1)
- timp4 (TIMP metallopeptidase inhibitor 4)
- tmbim6 (transmembrane BAX inhibitor motif containing 6)
- tp63 (tumor protein p63)
